TESK1 (testis associated actin remodelling kinase 1)
Homo sapiens, KEA3, ARCHS4.coexp library

Content: genes co-expressed with the kinase across public RNA-seq samples

Co-expressed genes (300):
GAK, HOMER2P2, SPATA31A1, TBC1D3P1, SPATA31C2, CTIF, TBC1D9B, ACAP3, RERE, PLEKHO2, ACIN1, SZRD1, ARHGAP35, GTF2IP20, SLC9A1, PRKCSH, PLXNB2, DVL1, MINK1, MAFK, SPEM1, CIMAP1D, FBXW5, CLUH, KIF2B,
ARHGEF11, EML3, SPATA31F1, ZMYND15, PPP6R1, CTDNEP1, DNAJB8, CEP170B, NEURL4, TFE3, ABR, NUCB1, OR2H1, NFE2L1, FBXL19, AKT1, SGSM2, CEBPB, SOX30, MED15, TBC1D3B, SH3BP5L, SCAF1, CFAP144P1, SPATA31D5P,
DNM2, STPG3, INF2, PPP1R9B, NFKB2, ZBTB47, SCRIB, GRK2, TTC7A, KIF1C, SLC39A13, FNDC8, NCOR2, TMEM63B, CTSZ, ZBTB4, FLII, GOLGA6L2, GARIN6, CAPN15, PRKACA, BOK, TAOK2, PHF2, EVI5L,
MXD4, PHRF1, ANAPC2, SYNPO, VN1R32P, OGDH, MAN2B1, GOLGA6D, MAST2, RARA, TOM1, UPF1, CCDC188, MAP3K11, ADD1, LMNTD2, CABS1, TSSK6, TRIM42, SEPTIN9, ZFAND3, METRNL, GRN, CPTP, LRP1,
ZER1, CAMTA2, ABHD17A, GOLGA6L3P, GOLGA6L7, PRR12, DNAJC4, PNPLA2, TNS2, TPPP2, SLC66A2, MAP2K2, PRR30, RIPOR1, PLEKHM2, ABCD1, TRIM8, LIPE, TOM1L2, PRRC2A, BCL9L, SRRM5, GARIN1B, ACSBG2, STRN4,
KLC2, ATXN7L3, IRF2BP1, PPARD, ZNF865, PSAP, ZNF316, GSK3A, TBC1D3F, ANKRD52, CENPB, MAP7D1, TBC1D28, PRM3, FBRSL1, ZBTB7B, PACS2, RNF151, GOLGA6B, FOXP4, ARHGEF2, WDR81, SPATA3, ATN1, SLC2A4RG,
SBNO2, TMEM184B, OGFR, LENG8, GOLGA6L6, GNB2, PKN1, SUPT6H, KLF16, ZNF628, PCNX3, NACC1, WIZ, ACADVL, HDAC11, ERF, TSSK2, SBF1, TMEM259, PTPA, FAM187B, TNRC18, ANXA11, RANGAP1, PGAP6,
PTPN23, UBQLN3, GOLGA6L10, AKAP1, BTBD2, STK40, PDE4A, RAB11FIP5, GOLGA2P6, CAPNS1, ZSWIM8, FCGRT, CLPTM1, PNPLA6, TBC1D3P2, CD81, PFKFB3, NFIC, ARHGEF17, CARM1, RAPGEF1, ZNF358, FBRS, MS4A14, RAB35,
MYO9B, LASP1, GIT1, GARIN5B, BAG6, SNRNP70, ZNF646, DNAJB2, MYO1C, HDAC5, PACS1, ULK1, CTSD, ITPK1, TNK2, MGAT1, EHBP1L1, RAB5C, ZDHHC8, GNAI2, SMCP, AKT1S1, MLLT6, PIP5K1C, XAB2,
CHMP4B, SF1, RAB1B, ZMIZ2, RXRA, ZYX, MLLT1, SKI, GNB1, PHF1, TXNDC2, LRP3, DCAF15, ARAP1, MED25, CLASRP, PKD1, NUMA1, UBQLNL, DGKZ, LRP10, ZC3H7B, MAP3K10, INPPL1, PCSK4,
PITPNM1, SORBS3, VEGFB, MOGS, TTLL8, CCDC9, DUSP21, MARK2, GARIN3, WDTC1, MAPK8IP3, MIB2, DNAJC5, LAMP1, SIRPA, TBC1D3G, GRINA, DENND4B, SYMPK, TBKBP1, INTS1, DYRK1B, ZCCHC13, USF2, LTBP3,
CLCN7, PPP1R12C, DAB2IP, TLE5, LZTS2, SDF4, LMF2, REXO1, GOLGA6L5P, CSNK1G2, AP2A1, ATXN2L, ARL8A, GOLGA6L22, KMT2B, MEF2D, TLN1, TPCN1, ARFGAP1, DRICH1, GPR137, CDC42BPB, NFIX, MAPKAPK2, ATP6V0C
